Organism: Arabidopsis thaliana
Source: AGRIS AtRegNet

Confirmed direct targets, activated, PMID 3170551 (9):
IRX1, CESA6, CESA10, CESA5, CEV1, CESA1, CESA2, CESA9, CESA4

Transcription factor: BES1 (AT1G19350)
